COLO 680N
Homo sapiens, Harmonizome dataset Klijn et al., Nat. Biotechnol., 2015 Cell Line Gene Expression Profiles

disease: carcinoma, squamous cell (Cell Line Ontology, CLO_0002573)

Set type: cell line
Association: gene-cell line associations by differential expression of gene across cell lines
Measurement: gene expression by RNA-seq

High expression (595):
SNORA40, JRKL, CWC15, HIKESHI, DHX36, TBCE, C22orf46P, DDX18, IGF2BP2, ZNF812P, LOC728975, EIF5, ITCH, ZNF326, KIAA0753, HSP90AA1, DLG1, CFL1, FAM86C1P, CCDC82, FCF1, SNORA18, PKD1L2, TP53, MIS12,
AMOTL1, TOX4, CEP57, CREBZF, ZNF594, TRIP11, ZDHHC24, PANX1, NXN, SMC4, ZNG1B, MED17, BAG5, KPNA4, PITPNA-AS1, CCS, ABCD4, SUSD1, NCBP3, CCDC90B, KDM2A, COA8, GOLGA5, TNK1, DPF2,
CHORDC1, DIP2B, PPIG, LOC100506282, ANKRD49, UBXN7, ZNF114, SYTL3, DMKN, HAP1, SCFD1, EIF1AD, LOC440434, LRCH3, PRCP, DLG1-AS1, SCYL1, TMEM135, TMEM126A, DMAC2L, DICER1, THAP12, ZNRD2, PROX2, GMPS,
MRE11, LINC01278, GFM1, SART1, CYB5D2, SNORA32, ZNF839, VTI1B, PAK6, RBM4, ZNF780A, MLH3, ZDHHC4, RHPN2, B3GALNT2, IFT80, YIF1B, SIRT5, LIMA1, CLNS1A, HLA-H, SNW1, TMEM256-PLSCR3, SLC16A13, YAP1,
TAF1D, RNASEH2C, SDHAP2, CAPN1, PAK2, CDH3, ARHGEF4, ACP7, EED, PAF1, NFAT5, FAM86C2P, POLD3, MED29, ZCRB1, KLC2, VESTAR, RAB6A, LNPEP, MARK3, CPSF2, COG1, RYR1, ACER3, KCNMB3,
FAM76B, PPP6R3, ZNF354A, LOC100507437, NEURL1, PACS1, FAT2, TESMIN, SUPT16H, TVP23C-CDRT4, NBR2, MIR1304, SF1, FBXO27, ATXN3, BRMS1, NEK9, SNORA8, CDRT4, ZC3H14, RSF1, UGGT1, PARL, SERINC2, PICALM,
PAPOLA, FBXO17, MISO1, CLBA1, BANF1, FIBP, ALS2CL, SSH3, VMP1, MRPL11, FRMD6-AS1, TMEM40, IL20RB, PPP4R3A, IWS1, KCTD11, TRIM17, ITGAE, NABP1, CDIN1, UTP11, SF3A3, LMLN, ITPRID2, RCE1,
DPP3, PTPN2, RGP1, RNF169, PC, SNORD5, WDR20, ZNF154, DAAM1, PLCXD2, OLFML2A, RALB, DDX47, SPATA7, RSRC1, NDFIP2, C19orf33, LIPT2, DDIAS, SSB, PCYT1A, ERG28, TMEM126B, NPEPPS, MTNAP1,
ARAP1, TCEAL3, ZNRD2-DT, NEAT1, PROSER3, SREK1, SLC35F5, ZNF302, HEATR6, ORC3, JADE2, PLSCR3, YIF1A, SLC37A2, RNF121, TRIM66, GALNT7, LOC220729, SDHAP1, RASAL2, CHD8, INTS4, NT5C3B, VAPA, EID2,
PIGO, SYT12, RHOBTB3, ZSWIM7, KDM4D, ITGA2B, DUOX1, NMD3, MOB1B, OLA1, ACAP2, BTBD6, TK1, SLC33A1, MRPL21, TINAGL1, DCUN1D1, ERCC3, PPIL4, WDR53, PNN, WDR33, MIR570HG, GREP1, FKBP3,
EIF3J-DT, NEMP2, MINK1, GP1BA, LAMTOR1, TRIM59, PROM2, AIG1, STX8, WRAP53, USP25, TRMT6, NRDE2, PDGFA, MYO7A, IFT25, SENP5, PPIE, ARL4D, CEP295, MNAT1, HCP5, STK3, CGRRF1, POLA1,
LTO1, C2CD3, SNORD86, SOCS4, SLC36A4, AMZ2, TSPAN6, KTN1, SENP2, SGPP1, EMSY, CCNL1, PAPLN, TLCD3A, ALG8, PHC3, AARSD1, NID2, PPCS, RELA, ARPIN, MARCHF7, BTBD7, C1QTNF6, ZNF780B,
SNX5, PDZD2, THOC1, SAMD4B, LINC00630, RAB31, RAD9A, TUBB6, TMEM67, YBX3, CYP1A1, RPS6KA4, CAPN12, PIGX, CTSV, CCNC, LSG1, FGF11, ADORA2B, MEN1, EEA1, BKGD, ATG2B, LRTOMT, VPS8,
PAAF1, ARHGAP42, PPME1, FYTTD1, SUSD2, MRPL49, MALAT1, RASAL2-AS1, GPS2, SCRN3, LOC100288798, SERTAD1, WWOX, TUG1, RBM34, TOP6BL, PLS3, SEL1L, SLC16A8, TMX1, TTC8, LOC100131347, LOC646214, PCNX3, MYO1B,
OASL, SNORA25, MGME1, CDC42BPG, SMYD4, ZNF875, PLD3, LOC100506411, SERPINF2, DDX60, OBSCN, CCDC43, ACSF2, TTN-AS1, CAST, KCNE2, MTMR2, TMX2-CTNND1, SYNE4, LOC100287896, RSPH3, NDUFS8, GALNT3, TMEM185B, TLCD2,
METTL17, NR2F2, MAPRE1, CTNND1, RPS6KB1, RBM14-RBM4, PRIMPOL, PPP1CA, CAGE1, METTL16, ARAP1-AS2, ZNF488, MAP4K5, C19orf47, PPFIA1, PISD, PARP2, RNF141, WIPF2, CENPQ, SLC2A9, YY1, EXD2, STRN3, GFM2,
METTL8, CATSPER1, PLEKHA7, MAP3K2, PRDX5, COA4, TVP23C, PPP4R1, GINM1, CTNNAL1, KRT10-AS1, TMEM256, MSMP, FRMD8, RWDD3, ZNF702P, ANKRD42, NAA35, RAB1B, TTC14, ADAMTSL4, SNORA1, KCP, CDC27, TAF1A,
CCDC93, RBM39, COPB1, ZNF507, IFT74, INTS2, RDH11, ZNF732, SF3B2, ZMAT2, FAM169A, CDK5RAP1, ANKRD13D, CTDNEP1, METTL5, BIRC2, BECN1, TM4SF19-DYNLT2B, ZNF146, RLF, F3, EIF2S2, APOBEC3F, TMEM123, SRP54,
CLUHP3, ZMPSTE24, FABP3, ANKRD53, DERL2, TMEM260, DDX42, RP9P, ECH1, DHCR7, SPATA20, KDM1A, LOC100506286, LOC100128130, CILP2, SAV1, TCEAL4, FGD3, EGFR, NIFK-AS1, TTC7B, XRCC3, SNX6, ZNF410, ROBO3,
RPS6KB2, ANKEF1, TCEAL8, AKT1, CREB3, TPCN2, ANKRD65, AKT2, ABCC5, PLCB2, PCNX2, S100A2, RFESD, EHD1, ANKMY2, AAGAB, PAK4, FRRS1, SOX7, CIB2, CCNK, HLA-A, RABEP1, RHNO1, PUM3,
TRAPPC6B, SNHG33, SNX15, RAB12, PRSS23, MAGEF1, SRP68, AMMECR1L, ZFPL1, SPATA31H1, SYNJ2BP, TSN, LAMC2, FANCM, PRKAB2, TMOD3, SLC22A20P, OGDH, AREL1, ZFAND1, ARID4B, RBM41, FER1L4, GRSF1, PLBD1,
NIPBL, UEVLD, PRR5-ARHGAP8, LUC7L3, EXOC5, RAD23B, FADD, ARG2, PTGS1, TMEM44-AS1, PPP1R26-AS1, WDR88, ARF2P, HLA-G, RAD51-AS1, PCF11, TM4SF19, IGHMBP2, PSCA, RILP, GLOD4, ZNF181, HLA-F, KNDC1, CCNYL1,
SFMBT1, ACTR3, CANT1, PHLDB2, ZNF585B, CHURC1, RABGAP1, PLCH2, DNAJA4, HEXIM1, COL12A1, GRID2IP, PRX, CFAP57, INVS, NIFK, PDXDC2P, MRPL45P2, FANCG, BBS1, LOC100132240, ITGB4, SNORA67, ZZEF1, LAMP3,
ARHGEF17, MFN1, CDC42BPB, AK3, TIGD2, EIF2AK2, CNTD1, FXYD5, ARMC1, SARS2, CIRSR, PLD1, SYTL4, TMED10, TTC19, RIN1, NCOA7, PLEKHG6, CELF5, LOC100507002

Low expression (963):
MBD2, PPIP5K2, NOMO3, POM121C, C6orf52, RRP1, MCM3AP-AS1, ZNF250, TPK1, VPS26C, RPS28, ATG12, MACIR, WDR48, RETREG2, AP3S1, UQCRQ, ACYP2, MDH2, PRRC1, EPB41L4A, LOC729162, FEM1C, ZNF653, YWHAG,
MIR4800, ZNF34, BRF2, LOC341056, SHQ1, RRP1B, LSM1, TRAPPC10, LNP1, PGGT1B, MIR939, MCM3AP, PKNOX1, FNIP1, SETD4, DIP2A, ZNF254, FBXL17, RAPGEF6, EXOC4, CCDC112, SPDYE3, PWP2, ANKRD34A, MGC16142,
COQ7, SPATC1L, DCP2, UXT-AS1, TREX1, MYB, C1QTNF9B, CCDC61, EXOSC4, TTC3, GCSHP3, C18orf54, DIPK2A, PFKL, ZFAND2B, SVIP, SKP1, CCDC102B, C3orf38, MTMR7, ELK1, CEP120, DCUN1D4, CNPPD1, SRFBP1,
MINAR1, KASH5, IKBKB, STAR, TMEM81, ICAM3, LRBA, VPS28, EPB41L4A-AS1, RPSA2, FAM53B, UBE2MP1, DMXL1, PCOTH, H2AC12, NAPEPLD, HINT1, RGMB-AS1, MEIOB, MCOLN1, CSNK1G3, ZNF628, FGD5, SNHG9, AKAP17A,
SLC25A38, SLC39A5, GORASP1, ACVR2B-AS1, DYRK1A, AKR7L, CA5BP1, PPP2CA, QTGAL, WDR36, TIGD5, EIF1AX, TMEM120A, MRPL34, SETMAR, ATP9B, LEAP2, GPAT4, STIM2, LOC728743, LINC01963, APC, GIN1, RAB3A, WBP11P1,
TPGS2, HMGN5, CXXC1, PMS2P9, PMS2P3, LYRM7, SNX2, SPATA2L, CBX8, TMX4, TMEM183A, H4C3, ALG10B, B9D2, ZNF574, KYAT1, GATD3, TRIM36, NPB, ALKBH4, MED26, TMTC4, ZNF490, CTU1, VDAC3,
ZNF654, ZNF675, DERL3, ASPSCR1, ZCCHC10, INE2, NSUN3, VRK3, RHBDD2, UBE2G2, RPL13A, ZNF16, DNAJC9-AS1, ACOX3, PPIL3, CGGBP1, SRP19, DDHD2, PET100, FEM1A, LOC643387, SERPINI1, ATP5F1A, EGLN2, MAZ,
C18ORF21, ZNF324B, NPIPA5, ZBED1, BAX, KLLN, MANEA, TMEM140, HSD17B4, CA5B, MAN1A1, NDUFV3, UBA1, PHF13, FAM156A, SH3BGR, RAP2A, RAB4B-EGLN2, SLC19A1, RCC1L, XYLB, MAP3K15, CYC1, C8orf82, MARCHF3,
ZNF576, SLC3A1, ASMTL, MIR4721, SPIN2B, HP11026, SEMA6A, NAPA-AS1, PHAX, YY2, RMC1, TMEM151B, ASH2L, ANKRD44, PPP5C, STMP1, RABL3, ISOC1, CTDP1, ISOC2, SH3BGRL, SMAD2, HSPA4, ARHGAP44, METTL2B,
RBPJ, AP4M1, FOXP3, SUV39H1, ZNF524, CFAP157, LSM8, UXT, C8orf33, TMEM86B, FAM76A, NDUFA3, COPS7B, MIR4741, PPP4R2, TTC21A, COMMD10, ETFDH, ZNF230, TMED10P1, CHAF1B, MXI1, NSUN5P1, CCDC22, NEIL2,
LOC100128105, ZNF575, GMIP, LOC730101, MBLAC1, CEP85L, NTHL1, DDC, MIR93, POMK, DCTN1-AS1, AP1S1, SMIM19, TMEM117, MGC27345, ZNF100, GET1, INO80E, RPL23AP53, CLN3, GNRHR2, SNORD32A, PCBP1, ZNF124, ZNF786,
BPGM, ST7-OT3, VPS37A, TXNL4A, MVB12A, IKZF5, SLC39A6, SLX9, ZNF771, COMMD5, EIF3C, ZC3H3, ZNF174, BSX, CELF3, SLC66A2, MIR943, PCDHB13, DIXDC1, MGRN1, MGC72080, SCFD2, ELP2, HTRA2, DTX2P1-UPK3BP1-PMS2P11,
PIAS2, MIR937, U2AF1, ATG9A, ARMC10, ATP2A1, HS2ST1, TBC1D25, CFAP61, PSPN, ADO, LOC100508782, KIAA1143, ZNF775, ZNF696, LARGE1, DNAH6, PCNT, RBBP8, ZCCHC2, WDR4, PARP8, MAP1LC3B2, STK16, SPDYA,
NARF, CADPS2, SPIN2A, PSMG1, RBFA, LSM7, LOC100505564, CITED1, MACO1, FNTA, NDUFB2-AS1, PIGP, MT-TC, SNORA68, KIF21A, ZNF708, YBEY, ZNF681, ZSCAN22, PRPF31, MMAA, MXD4, PTPRG, LOC391322, AGBL3,
CLN8, DUSP28, DLEC1, DDX39A, TIMM23B, BBC3, MIR4321, LOC389906, IQUB, TBC1D4, THAP2, SLC18A2, TMCC1-DT, EOLA1, VDAC1, UBXN8, OPN1SW, FRAT1, TGFBR2, TXNL1, ACAA1, C2orf42, IFT122, RAB11B-AS1, DTWD2,
DYM, ZNHIT1, GTF2I, GET3, GNPDA2, UBL5, ZNF726, GTF3C2-AS1, MAP1S, CNNM2, POLR3A, TRIR, LOC100132272, SAP30, KEAP1, HSF1, MACROD2, SAMD11, FAM86DP, LOC100130856, ATP8A1, UBE2M, MT-TY, NDUFB2, ELL,
MIP, CHMP7, EXOG, CCAR2, GTF2IRD2P1, CTXN1, IP6K1, LAMTOR4, RANBP17, BGLAP, ZNF799, NAA60, MIR3661, CASKIN1, GFUS, ST7-AS1, BAG4, DHRSX, ANKRD39, MLLT3, KCNIP4, MIR1226, CTU2, CCDC181, FTCD,
BOP1, ZNF443, PRG4, GEMIN8, DEXI, TSC22D1-AS1, PCGF1, P2RY11, AKR7A3, TRAPPC3, CLCN5, TUBB1, PMS2P5, LINC01560, PER3, PGCKA1, POP7, SHC4, NPIPA3, ZNF596, WASF1, ARHGEF9, DNALI1, TEKTIP1, ADCK5,
OGFOD3, SLC25A6, ZNF396, NSD3, INAFM1, ZBTB45, BIN3, MBD1, RPPH1, LMNB1, PEX14, LOC286437, NAGPA, PINX1, ZNF525, HOOK3, SULT1A3, PDXK, AMHR2, LCORL, RABGGTA, PPP2R1A, LOC100652972, CHCHD5, PPP1R35,
ZNF69, LNX1, SLC12A2-DT, PTCD1, CFAP410, NUDT16L1, TPRA1, IVNS1ABP, ZNF493, TAOK2, ZNF271P, H3C2, ATP7B, C2CD2L, ACP1, PMS2P2, ZNF184, TFPT, PANK1, ATP13A1, CRIPAK, MRPL12, H1-10-AS1, PUS10, LOC100506730,
KDM5C, RFX1, STARD4-AS1, NUDT2, ATP5MF-PTCD1, RNF170, SAMD1, GNB2, NPLOC4, ZNF865, RGMB, PIGF, AP1S2, ZNF784, ZNF24, SMG9, PYCR3, NR2C2AP, GCGR, LOC100507564, E2F6, ING3, ZNF746, XPO7, MIR1227,
KAT6B, RPSA, MIR3656, FBXL6, RN7SK, MIR671, TRIQK, PRDM15, GSK3A, OTUD5, TBC1D19, MYPOP, SLC25A46, SNORD12B, ADCY5, NDUFB4, LRRC24, RNA28S5, JADE1, SEPTIN1, GPAA1, CENPBD2P, MPND, TCEANC, LOC100506136,
PLEKHJ1, ZCWPW2, FAM117B, ADAM22, ZRSR2, FBXW9, DDA1, WDPCP, IRF2BP1, STAG1, ASTN2, TMEM232, CTRL, RGL1, MIR4647, COLQ, SAE1, SNORA62, ERF, PIPSL, ANKMY1, MTND2P28, RAB29, CAMKMT, PLPP5,
ANKS1B, DNAAF1, NDUFB11, HSD17B10, PLCB4, ZNF414, MIR2277, SAXO2, IER3IP1, PACRGL, RPSAP9, URM1, ERICH1, SLC25A10, ZNF526, HADHA, KIAA1328, KIAA0319, GPKOW, PNPLA6, XKR9, ATP5MF, CDR2, MIR611, RBM10,
CNOT7, SLC52A2, PJA2, SKA1, ST7-AS2, C4orf46, EXOSC5, CORIN, RELCH, LOC401010, SESTD1, RYBP, FCER1G, NPIPA2, FRAT2, PCM1, RNF114, SNORD33, ABCF2, YTHDC2, KIAA2013, MAST3, LCMT1, PPP4C, CYB561D2,
INTS7, NPHP4, PRADC1, BCOR, POR, STX10, METTL9, COX4I1, PTPRN, SOX12, STAB1, WDR7, SPRED2, MAML3, ZNF282, LOC728024, LINC00997, FECH, SLC35D4, PAM16, SMARCA2, FIS1, WASHC2C, HGSNAT, BABAM1,
MSL3, NREP, FIZ1, MED25, KXD1, CBLL1, PPFIA3, ZSCAN2, RCOR3, HLCS, CCDC159, RNF5, NELFCD, ACAD9, MIR1229, POLRMT, MLST8, CCNE1, UPF3A, PTPRG-AS1, REEP5, NUBP2, MT-TM, ROM1, DFFB,
DISC1, NUP210L, B3GAT2, CEMP1, HACL1, TSHZ1, TMEM18, GSTM1, TBCD, FBXL15, ATXN7L2, SOS1-IT1, RDH5, KIF22, ARPC4-TTLL3, MUSTN1, TPSG1, DOHH, NARS1, DOK1, ETV3L, LOC100289092, CTIF, BCL9, CORO7-PAM16,
RPRD1A, CUTA, MCCD1, UBA52, PUF60, ARMC6, TRAPPC12, C19orf44, SYCE2, TUFM, LINC01023, EPS15L1, LOC645513, SLIT2, SEC11C, SNORD35B, SGF29, AGTPBP1, SND1, ATP6V0C, CMTM1, PPP3CC, LOC100287015, MIR4658, UQCRBP1,
APRG1, GOLGA7, EEF2K, SLC39A10, CLCN7, DEF8, WASHC2A, LRRC14, LOC100507053, TMEM60, FZD1, ITGA7, TRAPPC2, CACNB4, PLEKHO1, LOC644961, SETDB2, GTPBP6, ADAT3, C1orf21, FNIP2, TCF4, TRIM54, NUP62, RAD50,
SNTB1, DGAT1, RGS5, RFXANK, ZSWIM4, TRAPPC8, POLR3E, CDIPT, NUCB1, MON1A, SHARPIN, MEGF9, CRACD, BLTP3B, GK, ZNF25, COX17, ECSIT, METTL25, MIR1909, MLXIP, FOXO4, NFATC2IP, ZNF142, RUNDC3B,
MIR4743, SIAH2, PRRT3, KCND1, MIR3618, C1orf159, TVP23A, HDHD2, LOC407835, ANAPC11, BRWD1, DNAH7, MYBPC3, NPRL2, LOC100507071, SRM, DOCK10, ZNF787, FMC1, TMEM170B, SOX4, BUD31, GLYCTK, NOX1, DOP1B,
ZNF581, TIGD4, SLC33A2, CSKMT, AMH, SCARNA17, NBPF14, EIF4EBP1, VASH2, STK11, RNFT2, AKR7A2, PAGR1, CARM1, SRPRB, ZNF579, ARK2N, LAT, KLF11, ZNF700, ADAMTS4, LOC642441, POM121, MEX3B, TMEM160,
ZFTRAF1, ZNF136, RBM15B, ELOA-AS1, ARL15, LOC100506674, PHKA2-AS1, TLE4, PPP6R1, MIR639, CYP4V2, RPS5, HSPE1, RPL28, LINC00294, LOC344967, TMUB1, IL4I1, CAPN10, TNKS, MIR4749, ABCB8, DTX2, CELA2B, H4C5,
SNORD34, PPIP5K1, ACVR2B, SMYD3, KLF9, ZC2HC1A, RCAN1, RPL18A, TRIM24, PIGN, MRPL53, GTF3C2, PTENP1, FARSA, MIR4750, ALKBH7, BMI1, PREB, MT-TQ, UBALD1, DXO, TEKT4P2, TICAM2, KCNRG, ZNF763,
VPS11, MOSPD3, CAMTA1, TBC1D17, GINS4, TIMM13, FAAP100, NDUFA11, TTLL9, EIF3CL, WDR83, AGPAT3, APBA3, ADM5, MAF1, ENTPD1-AS1, BRICD5, SLC25A41, POLR3D, RNF25, SMAD5-AS1, SEPSECS-DT, MIR3620, REPIN1, SLC12A2,
CSNK1D, TSSK3, ASMTL-AS1, TMEM183BP, SLC25A26, NDUFA7, LYRM1, FAR2, DPCD, SPATA33, NAA80, TOMM70, H2BC7, TFDP2, ANKS3, MAP1A, PARG, CIAO3, PSMG4, SCRIB, C21orf58, CRADD, ZNF444, CD320, QARS,
SLC25A28, LOC649330, DUS1L, CNOT3, EAF2, TSGA13, ZNF394, ZNF555, CHMP6, TMEM169, LOC100508329, RAP1GDS1, SGTA, COMMD3-BMI1, ING1, IMMP2L, TMEM214, ZC3H12B, PPP1R8, IGIP, TFEB, RFX7, MPV17L2, ZNF169, ADD3-AS1,
NIF3L1, EIF4E2, EIF4EBP2, CPSF4, TRMT61B, LOC100133091, RPL26L1, MIR555, ME2, ZNF324, PIK3C3, KCNAB2, KIF26B
